# Pax2 (paired box 2)

Organism: Mus musculus
Source: TFLink, small- and large-scale evidence

Targets (18):
- Gcg (glucagon)
- Sfrp2 (secreted frizzled-related protein 2)
- Crhr1 (corticotropin releasing hormone receptor 1)
- Trp53 (transformation related protein 53)
- En2 (engrailed 2)
- Neurog2 (neurogenin 2)
- Ccnd1 (cyclin D1)
- Pou3f3 (POU domain, class 3, transcription factor 3)
- Emx2 (empty spiracles homeobox 2)
- Wt1 (WT1 transcription factor)
- Pax6 (paired box 6)
- Gbx2 (gastrulation brain homeobox 2)
- Pax5 (paired box 5)
- Ret (ret proto-oncogene)
- Robo3 (roundabout guidance receptor 3)
- Eya1 (EYA transcriptional coactivator and phosphatase 1)
- Rb1 (RB transcriptional corepressor 1)
- Wnt1 (WNT family member 1)
